# cse1l

Organism: Homo sapiens
Source: Harmonizome dataset GeneRIF Biological Term Annotations
Set type: biological term
Association: gene-biological term associations from literature-supported statements describing functions of genes
Measurement: association by literature curation

Genes (8):
CSE1L, MYC, STAT3, CDH1, RBM39, DIDO1, MIR137, PPM1H
